# L-proline catabolic process

Organism: Candidozyma auris
Source: Gene Ontology annotations
Aspect: biological process
Evidence codes: IEA electronic annotation

The chemical reactions and pathways resulting in the breakdown of L-proline.

Genes annotated directly (2):
- B9J08_002130: acts upstream of or within, IEA
- CJI97_002321: acts upstream of or within, IEA

Identifier: GO:0006562
Synonyms: proline breakdown; proline catabolism; proline degradation
Parent terms: is a L-proline metabolic process; is a amino acid catabolic process; is a proteinogenic amino acid catabolic process
